PMC6547541-13059 2019 1713 MOESM2 ESM.xlsx-Eig DN-Unnamed 46
Homo sapiens, Enrichr library Rummagene signatures

Study: PMC6547541
Set type: gene sets mined from supplementary tables of open-access papers
Resource: https://rummagene.com/

Labelled down (73):
ITGA6, JUN, KCNQ1, LSR, LTF, MERTK, MTR, MYO1C, NDOR1, NEDD4, NFATC1, NFKB2, NME1-NME2, NME2, NME2P1, NR5A2, NRG4, ODAM, OTC, PAQR7, PLA2G1B, PLBD1, PLEKHN1, POLD1, POLR2H,
PPARD, PRDM16, PROX1, PSMB10, PTPN14, RASEF, RASGRP3, RBM38, RBPJ, RELB, RIPK3, RNASE1, RRAD, SAMHD1, SECTM1, SEMA4G, SERPINA3, SERPINB1, SGK1, SIPA1, SLC19A1, SLC9A1, SMAD1, SMAD6, SMO,
SP100, SPATA13, SPRY1, TC2N, TCIRG1, TET3, TK1, TLR3, TMEM102, TMEM97, TRAF4, TRAF7, TRPM4, TST, UBA7, UBD, VTN, WDR77, YAP1, ZFHX3, ZFP36L1, ZMIZ2, ZNF710
